Gene set: bone resorption disease
Species: Homo sapiens
Database: Harmonizome dataset GWASdb SNP-Disease Associations
Description: A bone remodeling disease that results in an abnormal decrease of bone density or mass. (Human Disease Ontology, DOID_0080011)
Link: http://jjwanglab.org/gwasdb/gwasdb2/gwasdb2/go_trait/DOID:0080011
Set type: disease
Association: gene-disease associations by manual GWAS curation
Measurement: genetic association by data aggregation from genome-wide association and other genetic association studies

Genes (372):
WNT16, WLS, MCM8, CCDC170, TMEM150B, FAM3C, LRP5, CPED1, HROB, FUBP3, SP7, JAG1, SMG6, AXIN1, MPP7, UIMC1, MARK3, HOXC4, RPS6KA5, IDUA, DNM3, TNFRSF11B, NME8, LEKR1, DCDC1,
MAPT, ESR1, TNFSF11, GPATCH1, PDXDC1, USF3, HELQ, BRSK1, PRIM1, CPN1, TMEM263, FMN2, ABCF2, MEF2C, RHBDL2, CRHR1, PRRC2A, ADGRV1, STK24, SPTBN1, ADAMTS18, LIN28B, HDAC5, MIMS1, ZNF483,
ASH2L, TLK1, RTP3, NRG1, UQCC1, XKR9, RSPH14, NR5A2, RXRG, SKOR2, LRRC2, POLG, DLG2, CKAP5, FARP1, IBSP, LOC100133286, LOC100507377, CTNNBL1, TGFBR3, LMX1A, FNDC4, LINGO2, IL21R, UMOD,
LRP4, PTK7, TRAPPC9, CD2AP, PHACTR1, CNTNAP2, SYCP2L, RBMS3, HK2, RERE, GRB10, ETFB, TBC1D1, SHISAL1, KCNH8, SPMIP2, FGF14, NUFIP1, GPALPP1, PDE4D, SLC2A11, RSPO2, RYR3, CDK5RAP2, SAXO1,
NSRP1, PDZRN4, DOK6, FREM1, COL11A1, TDRD3, ZNF789, CCDC85A, PARD3, PPP6C, ACSF3, RORA, GLIS3, TIAM2, CNST, PRR16, GYPC, ST6GALNAC3, LINC00303, PHF20L1, TUT7, PLPPR1, KCNAB2, SDK1, ADAMTS17,
LYN, ZNF667, SARNP, ANK3, PCDH7, CALHM4, ARMS2, PDE7B, OSMR, MVB12A, FA2H, CCDC146, SLC38A7, TRHR, ADAM19, SP100, DLGAP1, RXFP2, NTRK3, FRMD4A, SOAT1, ROBO2, PPARD, MSRA, ESRRG,
CHL1, IPO8, AFF3, SGCG, SLC26A5, C12orf42, CATSPERB, AUH, FOXK1, EXO1, PIK3CB, NLRP11, ADCY8, CAMKMT, TMC1, CDH13, LINC00540, SLC39A11, LSM4, TESK2, ADAMTS16, MSH2, CALCA, ME2, PACRG,
STK32B, SERPINE2, RBFOX1, FLJ46010, ALDH7A1, FHIT, RPGRIP1L, IFT80, PTPRT, FLJ32955, BMPER, GABRG3, CNTN6, ABI3BP, SVEP1, ATP10B, RWDD1, RSPH4A, PNPLA6, RBFOX2, FOXP1, TLN2, CTDSPL, DNER, FMNL2,
BTBD10, RHOG, PDSS1, KCNK12, TSPAN15, ATP8A2, MEGF11, CMTM8, HTR7, GSTM1, GOLGB1, ARID5B, SGCD, ATP10A, OTOGL, CREB5, RRBP1, MTMR2, ABCA13, DENND1A, ARHGEF18, OSBP2, FLT1, LRBA, KPNA5,
NMT1, CLVS1, CCM2, TCF7L1, CRTC1, CDCP1, HNF1B, PLEKHG1, DTWD2, ROR1, DCAKD, FAM13A, NALF1, GOLM1, EXOC4, FYB1, SPATA2L, PRKCB, GAB2, BNC2, TM7SF2, ECI2, CPN2, GABRR2, PLCE1,
KAT2B, TRRAP, C8orf34, RAI14, WIPF1, BEGAIN, PCDH9, TRIM66, B4GALNT3, SLC5A12, SLC28A1, PCAT4, WWP2, RBM6, FTCDNL1, COL4A2, CDH23, METAP1D, KLHDC8B, FTO, THSD7B, RAP1A, MECOM, NRCAM, KDM3B,
NUSAP1, SORCS3, PHF21A, KPNA3, EEFSEC, AKT3, TBC1D8, AKAP6, FARS2, LRP1B, FADS1, OLFM2, BANP, ESPL1, POLR1D, PNP, SGPL1, ECE2, SLC14A2, ADGRA2, SLC8A1, LTF, OSBPL1A, CYP19A1, SOX6,
BCHE, SPOCK1, SLC44A4, TLE4, GMDS, ACKR1, CNTN4, AAAS, TNR, TACR3, TRAF3IP2-AS1, KIRREL3, B3GALNT1, PLCL1, IQCH, DSCAML1, DYNC1H1, UNC13C, REDIC1, HTR4, PIGZ, AGAP1, WDFY4, ZFHX4, SGIP1,
ANTXR1, RNF44, CHN2, NKX2-1, TBC1D22A, KRT82, BANK1, VCAN, MYO16, DLGAP2, DAPP1, SLC12A3, NUDCD1, PRDM5, OFCC1, SHISAL2A, KRT84, SLCO3A1, DYNC2H1, SLIT2, CSMD2, TASP1, NXPH1, DNAH9, NCKAP5,
OPCML, DAZAP1, LRRC41, NAALAD2, F13A1, EEF1DP3, DEXI, TANC1, PADI2, SAMD12, PBX1, MCTP1, GDPD5, THSD4, NDUFA11, ZRANB2-DT, PRKN, WRN, ARHGAP22, PRIMPOL, PRPF31, EGF
